# acyltransferase activity, transferring groups other than amino-acyl groups

Organism: Sus scrofa
Source: Gene Ontology annotations
Aspect: molecular function
Evidence codes: IBA biological aspect of ancestor; IEA electronic annotation

Catalysis of the transfer of an acyl group, other than amino-acyl, from one compound (donor) to another (acceptor).

Genes annotated directly (5):
- DGAT2L6 (diacylglycerol O-acyltransferase 2 like 6): enables, IEA; IBA
- LOC100515185 (acyl-coenzyme A amino acid N-acyltransferase 2): enables, IBA
- PLA2G15 (phospholipase A2 group XV): enables, IEA; IBA
- PLAAT3 (phospholipase A and acyltransferase 3): enables, IBA
- PNPLA1 (patatin like phospholipase domain containing 1): enables, IBA

Genes annotated directly: enables, IBA; IEA (7):
BAAT, GLYATL2, GLYATL3, LOC100517803, LOC100518644, PLAAT1, PLAAT5

Genes annotated directly: enables, IEA (62):
- GPAM (glycerol-3-phosphate acyltransferase, mitochondrial)
- LOC100524431 (glycerol-3-phosphate acyltransferase 2, mitochondrial)
- F1SU50
- AWAT2 (acyl-CoA wax alcohol acyltransferase 2)
- OSGEP (O-sialoglycoprotein endopeptidase)
- NAA10 (N-alpha-acetyltransferase 10, NatA catalytic subunit)
- ELOVL6 (ELOVL fatty acid elongase 6)
- SAT2 (spermidine/spermine N1-acetyltransferase family member 2)
- NAA30 (N-alpha-acetyltransferase 30, NatC catalytic subunit)
- A0A287A5H8
- NAA50 (N-alpha-acetyltransferase 50, NatE catalytic subunit)
- LRAT (lecithin retinol acyltransferase)
- A0A287BSV4
- NAT8 (N-acetyltransferase 8 (putative))
- LPCAT2 (lysophosphatidylcholine acyltransferase 2)
- KAT2A (lysine acetyltransferase 2A)
- ACAA1 (acetyl-CoA acyltransferase 1)
- GNPAT (glyceronephosphate O-acyltransferase)
- LCAT (lecithin-cholesterol acyltransferase)
- KAT2B (lysine acetyltransferase 2B)
- GPAT3 (glycerol-3-phosphate acyltransferase 3)
- GPAT4 (glycerol-3-phosphate acyltransferase 4)
- NAT9 (N-acetyltransferase 9)
- NAT10 (N-acetyltransferase 10)
- OACYL (O-acyltransferase like)
- ACAT1 (acetyl-CoA acetyltransferase 1)
- DGAT2 (diacylglycerol O-acyltransferase 2)
- LOC100624333 (2-acylglycerol O-acyltransferase 2-B)
- SOAT2 (sterol O-acyltransferase 2)
- PLA2G4E (phospholipase A2 group IVE)
- ASPNAT (aspartate N-acetyltransferase)
- LOC100518330 (serotonin N-acetyltransferase)
- DBT (dihydrolipoamide branched chain transacylase E2)
- NAA60 (N-alpha-acetyltransferase 60, NatF catalytic subunit)
- MBOAT4 (membrane bound O-acyltransferase domain containing 4)
- DGAT1 (diacylglycerol O-acyltransferase 1)
- PLD3 (phospholipase D family member 3)
- ACAA2 (acetyl-CoA acyltransferase 2)
- OXSM (3-oxoacyl-ACP synthase, mitochondrial)
- KAT14 (lysine acetyltransferase 14)
- NAA20 (N-alpha-acetyltransferase 20, NatB catalytic subunit)
- LPCAT2B (lysophosphatidylcholine acyltransferase 2b)
- LPCAT4 (lysophosphatidylcholine acyltransferase 4)
- NAA40 (N-alpha-acetyltransferase 40, NatD catalytic subunit)
- SAT1 (spermidine/spermine N1-acetyltransferase 1)
- LOC110259135
- LOC100518109 (glycine N-acyltransferase)
- ELP3 (elongator acetyltransferase complex subunit 3)
- NAT14 (N-acetyltransferase 14 (putative))
- OSGEPL1 (O-sialoglycoprotein endopeptidase like 1)
- LPCAT1 (lysophosphatidylcholine acyltransferase 1)
- MOGAT2 (monoacylglycerol O-acyltransferase 2)
- NAGS (N-acetylglutamate synthase)
- MBOAT7 (membrane bound O-acyltransferase domain containing 7)
- NAA11 (N-alpha-acetyltransferase 11, NatA catalytic subunit)
- SOAT1 (sterol O-acyltransferase 1)
- GNPNAT1 (glucosamine-phosphate N-acetyltransferase 1)
- HYAL1 (hyaluronidase 1)
- MOGAT1 (monoacylglycerol O-acyltransferase 1)
- ACAT2 (acetyl-CoA acetyltransferase 2)
- HADHB (hydroxyacyl-CoA dehydrogenase trifunctional multienzyme complex subunit beta)
- GDF1 (growth differentiation factor 1)

Further genes annotated to more specific terms (137):
- A0A287BPL9
- A0A480RQR3
- A0A5G2R2A0
- ABHD5 (abhydrolase domain containing 5, lysophosphatidic acid acyltransferase)
- ABHD8 (abhydrolase domain containing 8)
- ACRBP (acrosin binding protein)
- ACSM3 (acyl-CoA synthetase medium chain family member 3)
- ACSM4 (acyl-CoA synthetase medium-chain family member 4)
- ACSM5 (acyl-CoA synthetase medium chain family member 5)
- AGPAT1 (1-acylglycerol-3-phosphate O-acyltransferase 1)
- AGPAT2 (1-acylglycerol-3-phosphate O-acyltransferase 2)
- AGPAT3 (1-acylglycerol-3-phosphate O-acyltransferase 3)
- AGPAT4 (1-acylglycerol-3-phosphate O-acyltransferase 4)
- ALAS1 (aminolevulinate, delta-, synthase 1 pseudogene)
- ALAS2 (5'-aminolevulinate synthase 2)
- ATAT1 (alpha tubulin acetyltransferase 1)
- ATF2 (activating transcription factor 2)
- BLOC1S1 (biogenesis of lysosomal organelles complex 1 subunit 1)
- BRD1 (bromodomain containing 1)
- BRPF3 (bromodomain and PHD finger containing 3)
- CASD1 (CAS1 domain containing 1)
- CERS2 (ceramide synthase 2)
- CERS3 (ceramide synthase 3)
- CERS4 (ceramide synthase 4)
- CERS5 (ceramide synthase 5)
- CERS6 (ceramide synthase 6)
- CHAT (choline O-acetyltransferase)
- CLN5 (CLN5 intracellular trafficking protein)
- CLOCK (clock circadian regulator)
- CPT1A (carnitine palmitoyltransferase 1A)
- CPT1B (carnitine palmitoyltransferase 1B)
- CPT2 (carnitine palmitoyltransferase 2)
- CRAT (carnitine O-acetyltransferase)
- CREBBP (CREB binding protein)
- CROT (carnitine O-octanoyltransferase)
- DLAT (dihydrolipoamide S-acetyltransferase)
- DLST (dihydrolipoamide S-succinyltransferase)
- ELOVL1 (ELOVL fatty acid elongase 1)
- ELOVL2 (ELOVL fatty acid elongase 2)
- ELOVL3 (ELOVL fatty acid elongase 3)
- ELOVL4 (ELOVL fatty acid elongase 4)
- ELOVL5 (ELOVL fatty acid elongase 5)
- ELOVL7 (ELOVL fatty acid elongase 7)
- EP300 (E1A binding protein p300)
- ESCO1 (establishment of sister chromatid cohesion N-acetyltransferase 1)
- ESCO2 (establishment of sister chromatid cohesion N-acetyltransferase 2)
- FASN (fatty acid synthase)
- GCAT (glycine C-acetyltransferase)
- GLUL (glutamate-ammonia ligase)
- GTF2B (general transcription factor IIB)
- GTF3C4 (general transcription factor IIIC subunit 4)
- HAT1 (histone acetyltransferase 1)
- HGSNAT (heparan-alpha-glucosaminide N-acetyltransferase)
- HHAT (hedgehog acyltransferase)
- IFNB1 (interferon beta 1)
- ING3 (inhibitor of growth family member 3)
- JADE1 (jade family PHD finger 1)
- KAT5 (lysine acetyltransferase 5)
- KAT6A (lysine acetyltransferase 6A)
- KAT6B (lysine acetyltransferase 6B)
- KAT7 (lysine acetyltransferase 7)
- KAT8 (lysine acetyltransferase 8)
- KMT2C (lysine methyltransferase 2C)
- LCLAT1 (lysocardiolipin acyltransferase 1)
- LIPT2 (lipoyl(octanoyl) transferase 2)
- LOC100154844 (heparan-alpha-glucosaminide N-acetyltransferase)
- LOC100510957 (acyl-CoA synthetase medium chain family member 2B)
- LOC100511540 (arylamine N-acetyltransferase 1)
- LOC102164641 (zDHHC palmitoyltransferase 4)
- LPCAT3 (lysophosphatidylcholine acyltransferase 3)
- LPGAT1 (lysophosphatidylglycerol acyltransferase 1)
- MBOAT1 (membrane bound O-acyltransferase domain containing 1)
- MBOAT2 (membrane bound O-acyltransferase domain containing 2)
- MCAT (malonyl-CoA-acyl carrier protein transacylase)
- MCM3AP (minichromosome maintenance complex component 3 associated protein)
- MEAF6 (MYST/Esa1 associated factor 6)
- NAA15 (N-alpha-acetyltransferase 15, NatA auxiliary subunit)
- NATD1 (N-acetyltransferase domain containing 1)
- NCOA1 (nuclear receptor coactivator 1)
- NCOA3 (nuclear receptor coactivator 3)
- NMT1 (N-myristoyltransferase 1)
- NMT2 (N-myristoyltransferase 2)
- P14610
- PAFAH1B2 (platelet activating factor acetylhydrolase 1b catalytic subunit 2)
- PAFAH1B3 (platelet activating factor acetylhydrolase 1b catalytic subunit 3)
- PDHX (pyruvate dehydrogenase complex component X)
- PIGW (phosphatidylinositol glycan anchor biosynthesis class W)
- PNPLA2 (patatin like phospholipase domain containing 2)
- PNPLA3 (patatin like phospholipase domain containing 3)
- PNPLA4 (patatin like domain 4, phospholipase and triacylglycerol lipase)
- PORCN (porcupine O-acyltransferase)
- PRDX6 (peroxiredoxin 6)
- SH3GLB1 (SH3 domain containing GRB2 like, endophilin B1)
- SIRT1 (sirtuin 1)
- SIRT2 (sirtuin 2)
- SIRT3 (sirtuin 3)
- SIRT4 (sirtuin 4)
- SIRT5 (sirtuin 5)
- SIRT6 (sirtuin 6)
- SIRT7 (sirtuin 7)
- SMARCE1 (SWI/SNF related, matrix associated, actin dependent regulator of chromatin, subfamily e, member 1)
- SPHK1 (sphingosine kinase 1)
- SPTLC1 (serine palmitoyltransferase long chain base subunit 1)
- SPTLC2 (serine palmitoyltransferase long chain base subunit 2)
- SPTLC3 (serine palmitoyltransferase long chain base subunit 3)
- SPTSSA (serine palmitoyltransferase small subunit A)
- SPTSSB (serine palmitoyltransferase small subunit B)
- TAF10 (TATA-box binding protein associated factor 10)
- TAF9 (TATA-box binding protein associated factor 9)
- TGM2 (transglutaminase 2)
- TLCD3B (TLC domain containing 3B)
- TMEM68 (transmembrane protein 68)
- USP22 (ubiquitin specific peptidase 22)
- YKT6 (YKT6 v-SNARE homolog)
- ZCCHC4 (zinc finger CCHC-type containing 4)
- ZDHHC1 (zinc finger DHHC-type containing 1)
- ZDHHC11 (zinc finger DHHC-type containing 11)
- ZDHHC13 (zinc finger DHHC-type palmitoyltransferase 13)
- ZDHHC14 (zinc finger DHHC-type palmitoyltransferase 14)
- ZDHHC15 (zinc finger DHHC-type palmitoyltransferase 15)
- ZDHHC16 (zinc finger DHHC-type palmitoyltransferase 16)
- ZDHHC17 (zinc finger DHHC-type palmitoyltransferase 17)
- ZDHHC18 (zinc finger DHHC-type palmitoyltransferase 18)
- ZDHHC19 (zinc finger DHHC-type palmitoyltransferase 19)
- ZDHHC2 (zinc finger DHHC-type palmitoyltransferase 2)
- ZDHHC20 (zinc finger DHHC-type palmitoyltransferase 20)
- ZDHHC21 (zinc finger DHHC-type palmitoyltransferase 21)
- ZDHHC22 (zinc finger DHHC-type palmitoyltransferase 22)
- ZDHHC23 (zinc finger DHHC-type palmitoyltransferase 23)
- ZDHHC24 (zinc finger DHHC-type containing 24)
- ZDHHC3 (zinc finger DHHC-type palmitoyltransferase 3)
- ZDHHC5 (zinc finger DHHC-type palmitoyltransferase 5)
- ZDHHC6 (zinc finger DHHC-type palmitoyltransferase 6)
- ZDHHC7 (zinc finger DHHC-type palmitoyltransferase 7)
- ZDHHC8 (zinc finger DHHC-type palmitoyltransferase 8)
- ZDHHC9 (zinc finger DHHC-type palmitoyltransferase 9)
- ZER1 (zyg-11 related cell cycle regulator)

Identifier: GO:0016747
Synonyms: transferase activity, transferring acyl groups other than amino-acyl groups
Parent terms: is a acyltransferase activity
Child terms with annotated genes: acetyl-CoA C-acyltransferase activity (6); fatty acid synthase activity (1); 3-oxoacyl-[acyl-carrier-protein] synthase activity (2); fatty-acyl-CoA synthase activity (4); glycerol-3-phosphate O-acyltransferase activity (5); phosphatidylcholine-sterol O-acyltransferase activity (1); sterol O-acyltransferase activity (3); fatty acid elongase activity (7); carnitine O-acyltransferase activity (5); acetyltransferase activity (81); palmitoyltransferase activity (38); acylglycerol O-acyltransferase activity (20); serine O-acyltransferase activity (1); malonyltransferase activity (2); succinyltransferase activity (3); myristoyltransferase activity (4); protein-cysteine S-acyltransferase activity (29); glucosaminyl-phosphatidylinositol O-acyltransferase activity (1); lipoyl(octanoyl) transferase activity (1); dihydrolipoamide branched chain acyltransferase activity (1); phospholipid:diacylglycerol acyltransferase activity (1); plasmalogen synthase activity (2); 1-alkenylglycerophosphoethanolamine O-acyltransferase activity (1); phosphatidylcholine-retinol O-acyltransferase activity (1); 1-acylglycerophosphocholine O-acyltransferase activity (6); 2-acylglycerophosphocholine O-acyltransferase activity (2); 1-alkylglycerophosphocholine O-acyltransferase activity (1); glycine N-benzoyltransferase activity (1); glycine N-choloyltransferase activity (1); retinol O-fatty-acyltransferase activity (4); sphingosine N-acyltransferase activity (7); tRNA N(6)-L-threonylcarbamoyladenine synthase activity (2); protein propionyltransferase activity (1); lysophospholipid acyltransferase activity (17); peptide N-succinyltransferase activity (1); peptide 2-hydroxyisobutyryltransferase activity (1); peptide glutaryltransferase activity (1); 1-acylglycerophosphoethanolamine O-acyltransferase activity (3); 1-acylglycerophosphoserine O-acyltransferase activity (4); omega-hydroxyceramide transacylase activity (1); NAD-dependent protein lipoamidase activity (1); NAD-dependent protein biotinidase activity (1); peptide serotonyltransferase activity (1); peptide dopaminyltransferase activity (1); peptide histaminyltransferase activity (1); peptide lactyltransferase (CoA-dependent) activity (3); dihydrolipoyllysine-residue glutaryltransferase activity (1); peptide crotonyltransferase activity (2); peptide butyryltransferase activity (2); protein N-acyltransferase activity (42); NAD-dependent protein demyristoylase activity (2); NAD-dependent protein depalmitoylase activity (2); NAD-dependent protein lysine deacylase activity (7); bis(monoacylglycero)phosphate synthase activity (1); palmitoleoyltransferase activity (1)
